Organism: Mus musculus
Source: miEAA, miRPathDB GO Biological process mature

microRNAs (13):
mmu-miR-135b-5p mmu-miR-28a-5p mmu-miR-324-5p mmu-miR-3062-5p mmu-miR-135a-5p mmu-miR-27a-5p mmu-miR-1904 mmu-miR-1949 mmu-miR-5128 mmu-miR-3058-5p mmu-miR-186-5p mmu-miR-708-5p mmu-miR-544-3p

microRNA set: cell morphogenesis
